Organism: Mus musculus
Source: miEAA, miRTarBase mature

microRNAs (1):
- mmu-miR-758-3p

microRNA set: Rbm26
